# immunodeficiency 72

Organism: Xenopus tropicalis
Source: Alliance of Genome Resources disease annotations
Evidence codes: IEA electronic annotation

A combined immunodeficiency characterized by onset in the first year of life of recurrent infections or systemic inflammation, increased susceptibility to bacterial and viral infections, development of atopy or allergies, hepatosplenomegaly, lymphoproliferation and variable immune cell abnormalities that has material basis in homozygous or compound heterozygous mutation in the NCKAP1L gene on chromosome 12q13.1-q13.2.

Associated genes (1):
- nckap1l (NCK-associated protein 1-like): implicated via orthology, IEA based on NCKAP1L (Hsa)

Identifier: DOID:0112015
Synonyms: IMD72; immunodeficiency 72 with autoinflammation; immunodeficiency 72 with autoinflammation and lymphoproliferation; NCKAP1L-RELATED CONDITION
Parent terms: is a autosomal recessive disease; is a combined immunodeficiency
